Organism: Homo sapiens
Source: Orphanet rare diseases and associated genes

Associated genes (1):
- GNAS (GNAS complex locus): disease-causing somatic mutation(s), PMID:1594625 PMID:1944469

Disease: McCune-Albright syndrome
A rare mosaic syndrome characterized by the combination of two or more of the following: fibrous dysplasia of bone (FD), hyperpigmented macules, and hyperfunctioning endocrinopathies (precocious puberty, hyperthyroidism, growth hormone excess, endogenous Cushing syndrome).
Identifier: ORPHA:562
Parent terms: is a Fibrous dysplasia/McCune-Albright syndrome; is a Genetic hyperpigmentation of the skin; is a Polymalformative genetic syndrome with increased risk of developing cancer; is a Rare peripheral precocious puberty; is a Genetic precocious puberty in female; is a Hyperpigmentation of the skin; is a Rare disease with adrenal Cushing syndrome as a major feature; is a Rare peripheral precocious puberty in female
